Hermansky-Pudlak syndrome 10
Rattus norvegicus, Alliance of Genome Resources disease annotations

A Hermansky-Pudlak syndrome characterized by infantile onset of immunodeficiency, oculocutaneous albinism, and severe neurologic impairment, including severely delayed global development and intractable seizures that has material basis in homozygous mutation in the AP3D1 gene on chromosome 19p13.

Identifier: DOID:0061300
Synonyms: AP3D1-RELATED CONDITION; HPS10
Parent terms: is a Hermansky-Pudlak syndrome
Evidence codes: IEA electronic annotation

Associated genes (1):
- Ap3d1 (adaptor related protein complex 3 subunit delta 1): implicated via orthology, IEA based on AP3D1 (Hsa)
